# CCUUGUU

Organism: Gallus gallus
Source: miEAA, miRBase Seed family mature

microRNAs (1):
- gga-miR-3531-5p
